microRNA set: NONHSAG011313
Species: Homo sapiens
Database: miEAA, NPInter precursor

microRNAs (2):
- hsa-mir-181c
- hsa-mir-181d
